microRNA set: plasma membrane phospholipid scrambling (GO:0017121)
Species: Mus musculus
Database: miEAA, GO Annotations indirect mature

microRNAs (11):
- mmu-miR-5135
- mmu-miR-1199-5p
- mmu-miR-1195
- mmu-miR-421-3p
- mmu-miR-15a-5p
- mmu-miR-190a-5p
- mmu-miR-1896
- mmu-miR-3089-5p
- mmu-miR-541-5p
- mmu-miR-9-5p
- mmu-miR-216b-5p
